GOBP_REGULATION_OF_MESODERM_DEVELOPMENT
Homo sapiens, MSigDB 2026.2.Hs, GO biological process

regulation of mesoderm development

Exact source: GO:2000380

Members (5):
- CER1 (cerberus 1, DAN family BMP antagonist)
- MIR1-1 (microRNA 1-1)
- MIXL1 (Mix paired-like homeobox)
- PUS7 (pseudouridine synthase 7)
- RPS6KA6 (ribosomal protein S6 kinase A6)
